metanephric renal vesicle morphogenesis
Homo sapiens, miEAA, miRPathDB GO Biological process mature

microRNAs (3):
hsa-miR-199a-5p, hsa-miR-200a-3p, hsa-miR-223-3p
